Foot-and-mouth disease virus (strain A24 Cruzeiro): curated Gene Ontology annotations
Source: UniProt-GOA
Evidence codes: ISS sequence or structural similarity

ribonucleoside triphosphate phosphatase activity (molecular function, GO:0017111)
- P03309 (Genome polyprotein): enables, ISS

host cell cytoplasm (cellular component, GO:0030430)
- P03309: located in, ISS

host cell endoplasmic reticulum membrane (cellular component, GO:0044167)
- P03309: located in, ISS

host cell nucleus (cellular component, GO:0042025)
- P03309: located in, ISS

positive stranded viral RNA replication (biological process, GO:0039690)
- P03309: involved in, ISS

symbiont-mediated activation of host autophagy (biological process, GO:0039520)
- P03309: involved in, ISS

symbiont-mediated suppression of host translation initiation (biological process, GO:0039606)
- P03309: involved in, ISS
